Disease: striatal degeneration 2
Species: Xenopus laevis
Database: Alliance of Genome Resources disease annotations
Description: A multiple system atrophy characterized by hyperkinetic movements, mainly chorea, resulting from dysfunction of the basal ganglia that has material basis in heterozygous mutation in the PDE10A gene on chromosome 6q27.
Identifier: DOID:0060998
Synonyms: ADSD2; striatal degeneration, autosomal dominant 2
Parent terms: is a multiple system atrophy; is a Striatal Degeneration, Autosomal Dominant
Evidence codes: IEA electronic annotation

Associated genes (2):
- pde10a.L (phosphodiesterase 10A L homeolog): implicated via orthology, IEA based on PDE10A (Hsa)
- pde10a.S (phosphodiesterase 10A S homeolog): implicated via orthology, IEA based on PDE10A (Hsa)
